Organism: Homo sapiens
Source: miEAA, miRWalk GO mature

microRNAs (4):
hsa-miR-1296-5p, hsa-miR-24-3p, hsa-miR-27a-3p, hsa-miR-423-5p

microRNA set: GO0030104 water homeostasis
